nuclear pore organization (GO:0006999)
Mus musculus, miEAA, GO Annotations indirect mature

microRNAs (24):
- mmu-miR-590-3p
- mmu-miR-717
- mmu-miR-3097-3p
- mmu-miR-7a-5p
- mmu-miR-26a-5p
- mmu-miR-501-5p
- mmu-miR-335-3p
- mmu-miR-363-5p
- mmu-miR-541-5p
- mmu-miR-297a-5p
- mmu-miR-466i-3p
- mmu-miR-329-3p
- mmu-miR-362-3p
- mmu-miR-3473c
- mmu-miR-3473d
- mmu-miR-135b-5p
- mmu-miR-5110
- mmu-miR-451a
- mmu-miR-762
- mmu-miR-674-5p
- mmu-miR-135a-5p
- mmu-miR-668-3p
- mmu-miR-7b-5p
- mmu-let-7b-5p
